# attachment of mitotic spindle microtubules to kinetochore (GO:0051315)

Organism: Caenorhabditis elegans
Source: WormEnrichr library GO Biological Process AutoRIF Predicted zscore
Set type: genes predicted for the term from their co-expression with genes already linked to it

Genes (200):
puf-8, mut-14, heri-1, rme-2, pole-1, gla-3, Y53F4B.9, hrpk-2, K12D12.5, memi-3, npp-6, gfat-2, ekl-7, F54E12.2, morc-1, hrde-1, atl-1, cpar-1, T19B4.5, klp-16, cin-4, chs-1, zim-3, ddx-19, ced-3,
orc-1, R10H10.7, glp-1, nos-1, athp-1, ZC317.7, glh-3, puf-11, F26G1.1, plk-3, F31F6.3, M116.5, smc-4, npp-9, isw-1, rskn-1, bath-12, sas-1, Y59A8B.21, egg-5, him-1, maph-1.3, pold-1, klp-19, duo-3,
egg-1, sinh-1, glh-2, met-2, Y53C12A.11, acs-13, mel-28, Y48G1BL.5, Y57A10A.31, hpo-40, tpp-2, ints-1, R119.1, nmy-2, apc-1, psme-4, parp-1, prg-1, cpg-1, mip-1, ythc-2, polq-1, xpf-1, wrn-1, klp-18,
C27F2.7, K09D9.12, ntl-2.2, csr-1, sin-3, Y35H6.3, pid-5, msh-6, clk-2, Y53C10A.1, ints-2, tbcd-1, C14B1.7, rpn-2, wago-1, egg-2, K11H3.4, ztf-20, hcp-4, rod-1, duo-1, rmh-1, cpb-3, rrf-3, snpc-4,
btf-1, apc-17, hcp-2, mrp-4, elli-1, C27D9.1, efa-6, gsox-1, uba-2, hira-1, zyg-9, spd-1, herd-1, htp-3, D1044.6, Y41D4B.4, hum-2, npp-15, C30G12.6, cye-1, H05L14.2, ect-2, tat-3, slmp-1, drp-1,
lotr-1, memi-1, smgl-2, klp-15, aspm-1, C28A5.1, cbd-1, dna-2, wago-4, T23H2.3, mrp-7, npp-14, F25G6.9, scc-1, npp-3, H04D03.2, him-6, B0511.12, K05C4.4, C06A1.4, Y56A3A.16, Y48G1C.8, spd-5, bath-19, npp-10,
nefr-1, hcp-1, par-4, ego-1, him-17, mre-11, puf-3, sep-1, puf-10, memi-2, Y65A5A.2, maph-1.2, lin-5, egg-6, ubr-5, icp-1, dgtr-1, ani-1, acly-2, C28A5.2, T26A5.2, imb-3, citk-2, egg-4, par-3,
rtel-1, rga-3, klp-10, K11H3.8, set-9, Y57A10A.1, perm-1, F56C9.6, T07C4.3, F31F6.1, mut-7, smc-6, let-99, hsr-9, npp-21, lex-1, mip-2, lrg-1, wee-1.3, msh-2, bltp-2, tim-1, kca-1, F33E11.3, coh-4
